# embryonic foregut morphogenesis

Organism: Danio rerio
Source: Gene Ontology annotations
Aspect: biological process
Evidence codes: IMP mutant phenotype

The process in which the anatomical structures of the foregut are generated and organized, during the embryonic phase.

Genes annotated directly (1):
- cdx4 (caudal type homeobox 4): acts upstream of or within, IMP PMID:18234725

Identifier: GO:0048617
Parent terms: is a embryonic morphogenesis; part of foregut morphogenesis
